tRNA-guanine transglycosylase complex
Macaca mulatta, Gene Ontology annotations

A protein complex that catalyzes the base-exchange of a guanine residue with queuine at the wobble position of the anticodon of tRNAs. The eukaryotic tRNA-guanine transglycosylase exists as a heterodimer of a catalytic subunit (QTRT1 in humans) and an accessory subunit (QTRT2 in humans), whereas the bacterial enzyme is homodimeric.

Identifier: GO:0120507
Synonyms: queuine tRNA-ribosyltransferase complex; TGT
Parent terms: is a transferase complex
Aspect: cellular component
Evidence codes: IEA electronic annotation

Genes annotated directly (2):
- QTRT1 (queuine tRNA-ribosyltransferase catalytic subunit 1): part of, IEA
- QTRT2 (queuine tRNA-ribosyltransferase accessory subunit 2): part of, IEA
